Organism: Saccharomyces cerevisiae S288C
Source: Gene Ontology annotations
Aspect: cellular component
Evidence codes: IPI physical interaction

Genes annotated directly (2):
- TRP2: part of, IPI PMID:3881257; IPI with TRP3 PMID:3881257
- TRP3: part of, IPI PMID:3881257; IPI with TRP2 PMID:3881257

GO term: anthranilate synthase complex
A heterotetrameric enzyme complex made up of two components I and two components II. Catalyzes the formation of anthranilate, pyruvate and L-glutamate from chorismate and L-glutamine.
Identifier: GO:0005950
Parent terms: is a catalytic complex; part of cytoplasm
